Compound: CHEMBL95758
Species: Homo sapiens
Database: DSigDB
Evidence: ChEMBL activity

Targets (5):
- EHMT2 (euchromatic histone lysine methyltransferase 2): Potency 31622.8 nM; Potency 35481.3 nM
- GAA (alpha glucosidase): Potency 44668.4 nM
- GMNN (geminin DNA replication inhibitor): Potency 7943.3 nM
- HPGD (15-hydroxyprostaglandin dehydrogenase): Potency 8912.5 nM
- MAPK1 (mitogen-activated protein kinase 1): Potency 1412.5 nM
